GO term: positive regulation of type I interferon production
Species: Drosophila melanogaster
Database: Gene Ontology annotations
Description: Any process that activates or increases the frequency, rate, or extent of type I interferon production. Type I interferons include the interferon-alpha, beta, delta, episilon, zeta, kappa, tau, and omega gene families.
Identifier: GO:0032481
Synonyms: positive regulation of type I IFN production; up regulation of type I interferon production; up-regulation of type I interferon production; upregulation of type I interferon production
Parent terms: is a positive regulation of cytokine production; is a regulation of type I interferon production
Regulates: positively regulates type I interferon production
Aspect: biological process
Evidence codes: IBA biological aspect of ancestor; IEA electronic annotation

Genes annotated directly (2):
- IKKepsilon (I-kappaB kinase epsilon): involved in, IBA
- Sting (sting): involved in, IEA
